Organism: Caenorhabditis elegans
Source: WormBase anatomy annotations

Genes expressed here (3):
- ceh-16 (Homeobox protein engrailed-like ceh-16): WBPaper00040986
- ceh-41 (Homeobox domain-containing protein): WBPaper00040986
- ptr-10 (SSD domain-containing protein): WBPaper00031917 | enriched, WBPaper00061340

Genes expressed here: enriched, WBPaper00061340 (298):
abch-1, abts-4, abu-12, acly-1, acs-20, acs-3, aff-1, asp-4, atf-8, B0222.11, bed-3, bus-18, C01C10.2, C05D9.4, C06E4.2, C06H5.8, C07A9.12, C07F11.2, C08G9.2, C09F12.2, C09F5.1, C09G1.4, C11H1.9, C14A4.13, C24A8.6,
C25E10.12, C25G6.3, C34B2.11, C34C12.6, C36B7.5, C37A5.6, C46C2.3, C49H3.16, C52G5.2, C56E6.7, cepr-104.2, che-14, clc-6, clc-7, clc-8, clp-10, clp-7, cnc-10, cnnm-4, coel-1, col-105, col-113, col-14, col-158, col-177,
col-186, col-34, col-61, cpg-22, cuti-1, cutl-11, cutl-17, cutl-20, cutl-21, cutl-24, cutl-28, cutl-8, cutl-9, cyp-33A1, dbd-14, dbd-18, dbd-5, dbd-8, dbd-9, del-2, dhs-16, dis-3, dma-1, dnj-24, dyf-4,
E02C12.10, E02C12.11, egl-18, egl-38, elt-6, epic-1, F01D5.6, F09C6.11, F09C6.12, F09F7.6, F11E6.8, F13D11.3, F20G2.3, F21A9.1, F22G12.3, F23F1.4, F26F12.3, F32A5.4, F32D8.7, F33A8.7, F33G12.6, F39D8.3, F40H3.1, F43G6.8, F46C3.2,
F46C8.1, F46H6.5, F48C5.2, F48G7.4, F52H3.6, F54D12.1, F54D12.2, F54D12.8, F54E4.3, F55D12.1, F56B3.2, F56C11.5, F59A3.13, F59F5.7, famk-1, far-7, fbxb-101, fbxb-3, fbxb-47, fbxb-96, fbxc-44, fipr-23, fkb-7, fmil-1, glna-1,
glt-1, gly-6, gmeb-3, grd-16, grl-18, gst-21, gtnt-51, H04D03.4, H10E21.5, hhat-1, hhat-2, hil-7, hlh-25, hog-1, hpo-36, hsp-43, hum-2, ifa-4, igcm-1, jud-4, K01A2.5, K02E10.6, K02F6.7, K03A11.1, K03H9.3,
K05B2.2, K05F6.4, K08E5.5, K08H2.10, K09G1.1, K10D6.3, kcnl-4, kup-1, lact-2, lfi-1, lgc-27, lin-24, lin-26, lips-3, lpr-1, lpr-3, lpr-4, lpr-5, lpr-6, lron-15, ltd-1, M03E7.2, M03F4.6, M110.8, mab-7,
magu-2, mam-5, mam-8, mboa-1, mec-4, melo-2, mex-3, mlt-8, moe-3, mua-3, mup-4, nape-2, nas-13, nas-7, nex-3, nhr-23, nhr-91, nmgp-1, npr-36, nspe-4, nssp-1, nssp-24, nssp-73, nsy-4, oac-46,
obr-2, pac-1, pals-23, paqr-3, pat-12, phlp-2, pqn-72, pqn-83, pssy-2, ptr-17, ptr-2, ptr-22, pugs-4, R03H10.2, R04B3.1, R05G6.10, R05G9R.1, R07E3.7, R08A2.5, R08C7.1, R09E10.13, R12C12.5, ram-5, rhgf-2, rig-4,
sax-2, sdz-33, sel-7, slt-1, sma-2, spp-13, spsb-1, srdf-3, srg-58, srh-72, srlf-1, srlf-31, sru-27, strm-1, suox-1, T01C8.2, T01D3.3, T05H4.4, T06D8.10, T07F12.1, T10B11.4, T10B5.10, T13C2.2, T14B4.5, T19D12.6,
T23B3.2, T24B8.4, tbx-2, tph-1, ugt-50, ugt-55, ugt-58, ugt-6, unc-129, unc-23, unc-62, W02F12.8, W03G11.4, W06A11.1, wrt-10, wrt-9, Y105E8A.13, Y20F4.4, Y22D7AL.6, Y32G9B.1, Y34B4A.4, Y38H6A.5, Y38H6C.15, Y38H6C.16, Y39E4B.5,
Y40A1A.3, Y43F11A.1, Y43F4A.1, Y47D9A.1, Y47D9A.3, Y50E8A.1, Y50E8A.12, Y53F4B.27, Y54F10AM.6, Y54G2A.11, Y57E12AR.1, Y65A5A.1, Y71G12B.25, Y73B6BL.288, ZC21.8, ZC449.5, ZK1128.7, ZK131.11, ZK546.2, ZK909.3, zmp-5, ztf-30, zyg-12

Structure: ADEshR
Anterior deirid sheath
Identifier: WBbt:0004004
Parent terms: is a ADE sheath cell; part of anterior deirid sensillum
